Organism: Rattus norvegicus
Source: Alliance of Genome Resources disease annotations
Evidence codes: IEA electronic annotation

Associated genes (1):
- Nf1 (neurofibromin 1): implicated via orthology, IEA based on NF1 (Hsa)

Disease: optic nerve glioma
Glial cell derived tumors arising from the optic nerve, usually presenting in childhood.
Identifier: DOID:4992
Synonyms: glioma of the optic nerve; Optic Glioma; optic gliomas; optic nerve gliomas
Parent terms: is a brain glioma; is a optic nerve neoplasm
